Organism: Mus musculus
Source: miEAA, miRTarBase mature

microRNAs (10):
mmu-miR-136-5p, mmu-miR-155-5p, mmu-miR-188-5p, mmu-miR-204-5p, mmu-miR-211-5p, mmu-miR-26a-5p, mmu-miR-466d-5p, mmu-miR-466i-5p, mmu-miR-466k, mmu-miR-466l-5p

microRNA set: Jarid2
